microRNA set: AAUAUGA
Species: Homo sapiens
Database: miEAA, miRBase Seed family mature

microRNAs (1):
- hsa-miR-4517
